Proteins Involved in Acute Myeloid Leukemia
Homo sapiens, Enrichr library Elsevier Pathway Collection

Set type: genes taking part in a curated pathway
Resource: http://www.transgene.ru/disease-pathways/

Genes (34):
- TP53 (tumor protein p53)
- ETV6 (ETS variant transcription factor 6)
- NPM1 (nucleophosmin 1)
- FLT3 (fms related receptor tyrosine kinase 3)
- CREB1 (cAMP responsive element binding protein 1)
- HRAS (HRas proto-oncogene, GTPase)
- JUN (Jun proto-oncogene, AP-1 transcription factor subunit)
- CREBBP (CREB binding lysine acetyltransferase)
- CDKN2B (cyclin dependent kinase inhibitor 2B)
- RUNX1 (RUNX family transcription factor 1)
- CDKN1A (cyclin dependent kinase inhibitor 1A)
- NRAS (NRAS proto-oncogene, GTPase)
- JAK2 (Janus kinase 2)
- MEIS1 (Meis homeobox 1)
- CEBPA (CCAAT enhancer binding protein alpha)
- HOXA9 (homeobox A9)
- PTEN (phosphatase and tensin homolog)
- PTPN11 (protein tyrosine phosphatase non-receptor type 11)
- BCL2 (BCL2 apoptosis regulator)
- KIT (KIT proto-oncogene, receptor tyrosine kinase)
- RARA (retinoic acid receptor alpha)
- AKT1 (AKT serine/threonine kinase 1)
- RB1 (RB transcriptional corepressor 1)
- STAT5A (signal transducer and activator of transcription 5A)
- CXCR4 (C-X-C motif chemokine receptor 4)
- BIRC5 (baculoviral IAP repeat containing 5)
- KRAS (KRas proto-oncogene, GTPase)
- CBFB (core-binding factor subunit beta)
- MDM2 (MDM2 proto-oncogene)
- SPI1 (Spi-1 proto-oncogene)
- GATA1 (GATA binding protein 1)
- WT1 (WT1 transcription factor)
- KITLG (KIT ligand)
- KMT2A (lysine methyltransferase 2A)
